Organism: Mus musculus (genes given as human orthologs)
Source: Harmonizome dataset MPO Gene-Phenotype Associations
Set type: phenotype
Association: gene-phenotype associations from phenotyping studies of knockout mice
Measurement: association by various assays depending on phenotype

Genes (19):
ACP2, CTSK, DLL1, DNM3OS, ERP44, FGFRL1, HERC1, IHH, LMNA, LPAR1, LRRK1, MED1, MGP, MIR140, NKX3-2, NPPC, SMPD3, TGFB1, WWTR1

Set: decreased body height
A height below that which is expected according to age and gender norms. Although there is no universally accepted definition of short stature, many refer to short stature as height more than 2 standard deviations below the mean for age and gender (or below the 3rd percentile for age and gender dependent norms). (Human Phenotype Ontology, HP_0004322)
Link: http://www.informatics.jax.org/searches/Phat.cgi?id=MP:0001255
